Organism: Canis lupus familiaris
Source: Gene Ontology annotations
Aspect: biological process
Evidence codes: IEA electronic annotation

Genes annotated directly: involved in, IEA (5):
- HAS2 (hyaluronan synthase 2)
- GATA4 (GATA binding protein 4)
- TBX2 (T-box transcription factor 2)
- SMAD4 (SMAD family member 4)
- TBX20 (T-box transcription factor 20)

Further genes annotated to more specific terms (1):
- ENG (endoglin)

GO term: atrioventricular canal development
The progression of the atrioventricular canal over time, from its formation to the mature structure. The atrioventricular canal is the part of the heart connecting the atrium to the cardiac ventricle.
Identifier: GO:0036302
Parent terms: is a animal gross anatomical part developmental process; part of heart development
Child terms with annotated genes: atrioventricular canal morphogenesis (2)
